GO term: canonical NF-kappaB signal transduction
Species: Gallus gallus
Database: Gene Ontology annotations
Description: An intracellular signaling cassette characterized by the I-kappaB-kinase (IKK)-dependent activation of NF-kappaB, also known as the canonical NF-kappaB signaling cascade. The cascade begins with activation of a trimeric IKK complex (consisting of catalytic kinase subunits IKKalpha and/or IKKbeta, and the regulatory scaffold protein NEMO) and ends with the regulation of transcription of target genes by NF-kappaB. In a resting state, NF-kappaB dimers are bound to I-kappaB proteins, sequestering NF-kappaB in the cytoplasm. Phosphorylation of I-kappaB targets I-kappaB for ubiquitination and proteasomal degradation, thus releasing the NF-kappaB dimers, which can translocate to the nucleus to bind DNA and regulate transcription. The canonical NF-kappaB pathway is mainly stimulated by proinflammatory cytokines such as IL-1beta, tumor necrosis factor (TNF)-alpha, antigen ligands, and toll-like receptors (TLRs).
Identifier: GO:0007249
Synonyms: canonical NF-kappaB signaling cascade; I-kappaB kinase/NF-kappaB cascade; I-kappaB kinase/NF-kappaB signal transduction; I-kappaB kinase/NF-kappaB signaling
Parent terms: is a intracellular signaling cassette
Aspect: biological process
Evidence codes: IBA biological aspect of ancestor; IEA electronic annotation; TAS traceable author statement

Genes annotated directly (6):
- REL (REL proto-oncogene, NF-kB subunit): involved in, IBA
- TRAF6 (TNF receptor associated factor 6): involved in, TAS; IEA
- A0A8V0X7S8: involved in, IBA
- RELA (RELA proto-oncogene, NF-kB subunit): involved in, IBA
- NFKB1 (nuclear factor kappa B subunit 1): involved in, IBA; IEA
- NFKB2 (nuclear factor kappa B subunit 2): involved in, IBA; IEA

Genes annotated directly: involved in, IEA (11):
- A0A8V0YXK2
- CARD11 (caspase recruitment domain family member 11)
- CREBBP (CREB binding protein)
- EP300 (E1A binding protein p300)
- IRAK2 (interleukin 1 receptor associated kinase 2)
- NLRC3 (NLR family CARD domain containing 3)
- TAB1 (TGF-beta activated kinase 1 (MAP3K7) binding protein 1)
- TAB2 (TGF-beta activated kinase 1/MAP3K7 binding protein 2)
- TAB3 (TGF-beta activated kinase 1/MAP3K7 binding protein 3)
- TRADD (TNFRSF1A associated via death domain)
- TRIM8 (tripartite motif containing 8)
